ZNF775 (zinc finger protein 775)
Homo sapiens, ChIP-Atlas target genes

Method: ChIP-seq peaks within 1 kb of the transcription start site, averaged over public experiments; at most 1,000 genes are listed

Genes ranked by mean peak score (609):
NPAS4, XKR7, IQSEC3, SMURF1, MTRNR2L2, PTGR2, ETS2, LARP1, MTRNR2L8, HTR5A, GLRA1, RAB37, KANK1, L1CAM, RANBP3, CPLX2, HPR, CELSR3, NOL12, FBXO48, APLF, EPHA10, CHGB, AKAP1, LHFPL5,
SLC7A6OS, PRMT7, TRAPPC9, TRIM36, BARHL1, KDM3A, SPOP, NME1-NME2, NME1, LRP10, ABCC6, ARHGAP5, SALL2, SLC24A1, INTS14, MAPK8IP2, HBP1, ZNF219, GCFC2, PPID, SST, SLC35A5, ATG3, KCNK12, NOMO3,
NOMO1, PCNA, SLC39A3, SCFD1, VRK2, RBM28, NPPB, HBQ1, RNF130, NRL, PMVK, PMS2, AIMP2, XAB2, STX16, PTPRS, NECAP2, FNBP1L, CDIP1, LEMD3, TP53INP2, TIGD1, EIF4E2, CDCA7, CYB5R4,
ANKRD36C, SUPT6H, SDF2, AIP, MRPL44, DHDDS, PPME1, YARS1, S100PBP, ROBO1, CENPA, MRPL58, RFC1, IDH1, WDR74, RABGGTA, SLC25A21, SAYSD1, HEMK2, CEP295, HECTD1, WTAP, SOD2, HPCA, H4C12,
NTSR2, CKLF-CMTM1, CKLF, CERS6, MSL2, DNTTIP2, AAR2, UTP11, SRP19, TMEM106B, G6PC3, EIF3CL, EIF3C, STMN3, SMG8, TACO1, SCAND1, ZBTB37, PLD6, TMEM242, POLE4, KATNA1, DCAF11, PLEKHM3, ACOX2,
NOL7, EVI5, MRPL3, MDP1, RMND5A, TAB1, PTPRN, HOXB5, DRG2, GDPD3, DEDD, AJUBA, UBXN7, PDP2, HDAC4, UCKL1, GRM1, NRSN1, SLC44A1, ZKSCAN2, TDP2, HES3, ACOT13, SNAP25, SCRT1,
UNC80, NEURL2, CTSA, SLC12A5, PRR14, NOMO2, MED23, SVOP, ABCA3, RSPH3, KRT8, RBM45, METTL9, SLX1B, SLX1A, BOLA2B, BOLA2, GJA10, SNRPB, MARCHF4, TIGD4, ARFIP1, TMEM186, PMM2, NUDCD1,
NME6, DYNLT2, ERMARD, CNPPD1, GTF3C3, COMMD1, CCT4, TM9SF1, MFF, UBE2Q1, VWC2L, PGRMC2, HAL, IPO4, ZGPAT, DCP1A, BAIAP2, ARFRP1, ZFR, TBC1D15, CNPY3, ENOSF1, PET117, KAT14, SCAMP3,
PAXBP1, CDKN2C, SLBP, IRF9, ANKRD36, PEX3, FANCL, ADAT2, TIPIN, AATF, WDR36, MTF2, GINS1, TBX3, FNTA, CPQ, CNTRL, CAVIN1, C5, PRMT5, TMX3, DHRS4L2, CCDC102B, STAT1, RRN3,
MITD1, CHI3L2, TANK, PPP1R3C, PCK2, TSLIG3C, PTPN4, LCLAT1, AARS2, ZNF846, ZNF581, ZNF3, TEX14, TASOR, RAD51C, TRAPPC6B, PIKFYVE, NUBP1, NOB1, GDAP1L1, TMEM98, RPS13, RPL31, NFU1, DDX1,
RPS7, MAPK14, FITM2, E2F6, COQ9, CIAPIN1, ROMO1, PDRG1, PALB2, NFS1, DDX18, DCTN5, SLC33A1, RPS15A, CPPED1, CDC16, CFAP418, TMEM101, SECISBP2L, CRK, VTA1, SF3B6, RNF138, PRR3, NMBR,
KDM1A, HP, GNL1, FAM228B, CD320, CCDC88A, AGGF1, TTI1, STAM2, SNRPE, RPRD1B, TOMM22, SULT1A4, SULT1A3, SERPINF2, PARP2, MYNN, CCDC107, TOMM34, PIGF, ID1, CRIPT, TMEM177, ZNF292, ZFYVE27,
UBE2D3, PRADC1, OXSM, NGLY1, MOB4, EAPP, DUSP11, CISD2, CCT7, CA5A, MRPL38, MRPL19, AGBL2, SRSF6, SRP54, RBM34, NDUFAF5, LRRC59, KANSL3, GNPDA2, ESF1, APOM, THUMPD3, NCSTN, HMGA1,
EXD1, DTD2, DPY30, COPA, CHP1, CAMLG, TIMELESS, SNX17, POLDIP3, FAM177A1, EIF2B4, ARHGEF28, TXLNA, NUF2, MYH7B, MRTFB, GSS, EZH1, ETNK1, APEH, ALG10B, SIRT1, MTG1, KLHDC1, KDM8,
EBAG9, CSTF1, CHGA, AURKA, TMEM181, TAF9, RPL29, RNASEH1, RAD17, FOXN2, EFTUD2, DNAAF19, ALKBH2, AKAP10, AK6, TINF2, TBC1D13, RMND1, RBL1, PRRG2, NOSIP, NDUFB3, HYCC2, CUL9, DCPH1,
STRADA, SCAPER, NOLC1, HEATR3, APOLD1, TAF1B, SRSF1, SMIM8, PUM2, PSMA1, PRKDC, NEU4, MTIF2, MCM4, CYP20A1, CARD8, ATP10D, ZNF589, VGF, TCAIM, CBFA2T2, ZNF180, NUP35, KPNA2, ACTR3,
STK17B, NBPF1, CWF19L1, ZCCHC3, PSMF1, NOL10, ACYP2, RIN1, MRPS23, DUS3L, DNAJC16, COPS7A, CASC3, ATP5MC2, USP4, PSMD3, PARL, PAN2, LRP2BP, GHDC, ATP5F1E, ANO10, ANKRD37, ABHD5, SEC24A,
NANP, SSBP1, SRP68, SGK3, RPL10A, NAE1, MFN1, KRR1, SRFBP1, NUP62, MTHFD1, IL4I1, HEATR5A, H4C3, CIMIP6, ATF5, TMEM182, STAT5B, RPL23, PRELID2, SLC67A2, SACK1D, POLR3E, PMS1, ORMDL1,
ARID4A, ABT1, ZSCAN12, VPS52, SEC14L1, RPS18, ENTPD6, SACM1L, MRPS7, GGA3, CUL5, ZCCHC4, GTF2H2C_2, GTF2H2, ARL14EP, AMZ2, TXNDC17, SF3A3, KIAA0753, FOXQ1, CMTR2, BRMS1L, ZNF425, ZNF398, TRPC4AP,
TMX4, F7, DDX56, RWDD1, CSKMT, COTL1, C11orf98, SKAP2, PPARD, PNN, MSH2, KMT5A, TAPBPL, HIBCH, CAVIN2, BCL2L2-PABPN1, BCL2L2, USPL1, REXO5, ITPR1, HMGB1, ERI2, QNG1, ZC3H6, RPL37A,
RPAP2, LACC1, GLMN, CCDC122, VPS29, UEVLD, ST7L, RPS20, RPL27, RAD9B, NRSN2, CAPZA1, WIPF2, UBAP2L, TBCD, STAT3, RPL5, NOP9, MDC1, DHRS1, LTAP1, RPS3A, MMADHC, GINS3, EEF1G,
DHX16, CLDND1, CC2D2B, BOLA2-SMG1P6, NPC1L1, MRPL1, DHPS, CUTA, COIL, ZSWIM7, TTC19, HSPE1-MOB4, HSPE1, HSPD1, TTI2, SF3A2, PLEKHJ1, OXA1L, NDUFAF1, CCDC150, SMG1, PLK4, MFAP3, LOC112694756, FAM114A2,
CWC25, PEX39, STARD4, PBLD, HNRNPH3, SNRPB2, NAGK, SLC60A2, FCF1, ASNSD1, ASDURF, AREL1, YTHDF1, RIOK2, MAVS, ICE2, CX3CL1, GSN, FDXACB1, CFAP68, VIRMA, MRPL27, L2HGDH, EME1, DMAC2L,
CHD8, BDH1, TRMT6, MCM8, GTF2H5, PGLS, LRP6, KIFC1, GTPBP8, FASTKD2, TTPAL, TBL3, COX7A2, WAPL, MORN2, DHX57, SEH1L, RDH14, PHOSPHO2, CCDC43, CFAP210, TSSC4, RNF115, POLR3C, ZNF165,
TMEM138, CYB561A3, MAPK7, C2orf69, B9D1, POLR3G, MBLAC2, TOP3B, TRIM39
